Organism: Homo sapiens
Source: Enrichr library PFOCR Pathways 2023
Set type: genes read from a pathway figure of a published paper
Resource: https://pfocr.wikipathways.org/

Genes (16):
- IL6R (interleukin 6 receptor)
- TNF (tumor necrosis factor)
- CTLA4 (cytotoxic T-lymphocyte associated protein 4)
- TLR4 (toll like receptor 4)
- MTOR (mechanistic target of rapamycin kinase)
- KIT (KIT proto-oncogene, receptor tyrosine kinase)
- IDO1 (indoleamine 2,3-dioxygenase 1)
- ARNT (aryl hydrocarbon receptor nuclear translocator)
- CD4 (CD4 molecule)
- IRF1 (interferon regulatory factor 1)
- STAT1 (signal transducer and activator of transcription 1)
- SOCS3 (suppressor of cytokine signaling 3)
- FOXP3 (forkhead box P3)
- APC (APC regulator of Wnt signaling pathway)
- AHR (aryl hydrocarbon receptor)
- TLR9 (toll like receptor 9)

Gene set: PMC4681601 F1
Study: PMC4681601
